# hsa-miR-522

Organism: Homo sapiens
Source: Harmonizome dataset TargetScan Predicted Nonconserved microRNA Targets
Set type: microRNA
Association: target gene-microRNA associations predicted using nonconserved miRNA seed sequences
Measurement: association by computational motif search

microRNA 522. microRNAs (miRNAs) are short (20-24 nt) non-coding RNAs that are involved in post-transcriptional regulation of gene expression in multicellular organisms by affecting both the stability and translation of mRNAs. miRNAs are transcribed by RNA polymerase II as part of capped and polyadenylated primary transcripts (pri-miRNAs) that can be either protein-coding or non-coding. The primary transcript is cleaved by the Drosha ribonuclease III enzyme to produce an approximately 70-nt stem-loop precursor miRNA (pre-miRNA), which is further cleaved by the cytoplasmic Dicer ribonuclease to generate the mature miRNA and antisense miRNA star (miRNA*) products. The mature miRNA is incorporated into a RNA-induced silencing complex (RISC), which recognizes target mRNAs through imperfect base pairing with the miRNA and most commonly results in translational inhibition or destabilization of the target mRNA. The RefSeq represents the predicted microRNA stem-loop. [provided by RefSeq, Sep 2009] (NCBI Entrez Gene Database, 574495)

Genes (529):
SPICE1, SCML1, KIF7, TAF1C, PDIA5, TBX22, OAS1, PEX2, RSL24D1, C8orf34, LZIC, CMTM3, GLRA3, DEPDC4, SLCO4C1, TEX19, MCM3AP, ENTPD4, UPF3A, SLFN5, BTC, TENT5D, METTL13, CCNL2, PLIN4,
ACYP2, UBE2Q2, NOXRED1, TMTC4, PLXNC1, TNKS, ZC3H13, CD53, DNAJC19, PPFIA2, DHFR2, TCP11L2, KBTBD11, PYCR2, CHRAC1, FAHD1, RREB1, ALS2, MINDY3, CCN1, CPLX3, ABHD3, SPTB, PLEKHH1, ATP23,
ST8SIA4, GCSAM, SETD9, MS4A6A, FLT1, DHFR, RPS6KA6, EPB41L2, MID1, FBXO8, OGN, LARP1B, PLG, TUBGCP5, FANCF, SPAST, SLC11A2, IFNK, MACIR, ACAD9, ATP6V1D, TXNDC9, PRRX2, RCCD1, M1AP,
REPIN1, DNAH12, TCTN3, CXCR2, SAXO2, FANCD2, PTGES3, PLXDC2, VPS41, ARMC10, OXR1, OSTM1, USP40, CPED1, TMEM169, TEP1, ABCB4, BCL2L11, SPDYA, ACER3, MCF2L, CHST15, LRRN4CL, VXN, MRPL47,
RHD, UBE2L6, ARHGAP5, LGI2, ZNF107, NAIP, ARPC5, MFSD6, DENND4C, MPO, PRLR, ZNF654, C6orf120, CHGB, HBS1L, ZNF559-ZNF177, GIN1, VPS26C, GGA3, SDE2, ZNF292, TLR1, TRIM10, GEM, DPH6,
AGGF1, CIMAP1A, POLR1F, FOXA1, HSPA13, IER2, DMRTA1, ZNF177, PDE8A, HEATR1, SLC35G1, ZC3H8, SPCS1, SEC22C, TRPC5OS, LMNTD1, PTPN1, ATP5MC3, LAT2, DSEL, MICU1, RAC1, MELK, BDKRB2, GDF6,
PPIL2, PPARA, ZSCAN1, PICALM, TSLIG3A, MAX, LCA5, KPNB1, PROK2, NSD3, DIPK1A, KIF21A, ZNF780A, SPINK5, HS6ST2, VAV3, SNX1, MRPL13, DPH3, ASB11, HMGN5, POSTN, RAB23, ST8SIA3, MIS18BP1,
TMEM106C, INSM2, CSTF2T, ZCCHC3, SPRTN, HEY2, ZBTB24, LMO7, MRE11, ZNF345, NIBAN3, HORMAD1, NDUFA5, LGALS8, DMP1, MLLT11, SUCLG2, DACT1, NAPEPLD, CLDND1, SPTLC1, SYNCRIP, KLHL41, IL13RA1, STS,
IBSP, RAPGEF6, PIP4P2, MME, GTF2H5, NR1I2, SLC45A2, HCAR3, AEN, HCAR2, MAP2K1, PRKCI, TLR8, REXO2, NUDCD1, PRKAG2, ATXN1, IRAK4, DNAAF6, RAD51B, S100Z, LRCH2, NUP54, FGD6, SLC2A13,
KLRC3, CLEC7A, ERLIN2, ZFP14, CNTD1, CLK1, NSD2, BCDIN3D, MOXD1, MAST4, C3orf38, TK2, IMPG2, NRG3, NOC3L, GPRASP3, GATAD2B, MED26, RSRC1, ACTR2, ZNF829, FAM161A, C15orf40, HAL, ABCE1,
KRTAP3-1, DLGAP1, TM2D1, RASGRP3, WTAP, COMMD8, NSL1, ZNF594, COL11A1, METTL2B, C3orf70, PDIA3, CAMK2N1, ASB15, IFI44L, SNRNP27, MCHR2, GCNT1, GBA3, DNTTIP2, MBD1, CDK13, IL2RA, MRPL3, LLPH,
TEX2, IL17RB, SLC39A11, DGKD, USP9Y, SAMD12, USP44, SEC24A, LTBP1, SLC7A11, ZFYVE21, ALG6, ZNF155, MZT1, GPR34, SLC41A2, FDXACB1, ZDHHC6, ABCC9, STYX, EFCAB14, SOWAHA, MRPL50, BAZ2B, STXBP4,
BLM, IL31RA, SLITRK2, SH3PXD2B, EMP2, DIPK2B, ENO4, MTMR2, STK17A, C1orf52, SPAG9, DMRTB1, TADA3, RIMOC1, STAG1, CECR2, FBXL12, EXOSC8, PALS1, CHMP2B, IPO9, PLA2G4D, FILIP1, STEAP2, CXCL5,
SLC39A9, CANX, BRCA2, LRIG3, JUN, CSPG5, ZNF677, XIAP, CXCL6, CHM, AZIN1, CEP63, UBE2E2, AQP12B, PI15, RAVER1, DDX18, RNF2, PDE9A, ZNF275, SRSF10, SGK1, AQP12A, SHC3, USO1,
NUCLEOLIN, RDX, DCHS2, WFDC5, ASB8, SLC1A3, CCDC62, SUCO, PDK1, ABI2, KLHL29, FBXO4, TMEM50B, NDUFAF5, RAB38, TTF2, FOXC1, ADAM33, TCEA1, RCHY1, ZNF395, DSG1, STMN1, MEX3D, FZD4,
OSBPL3, DIP2A, SLC35A1, KRTAP19-6, RRP15, ZNF528, SMURF2, ZRANB2, GALR1, AHCYL2, ZNF562, DNASE1L3, UBE2H, CCDC89, OTUD6B, ABI1, PDE5A, EXOC4, ERVV-1, RFC5, FEM1C, DYDC2, SRP9, SSBP4, MBNL3,
PPAT, CUL1, MTNAP1, YIPF4, SF3A1, ARID5B, PRR27, NAP1L2, TAFA1, EXOC6, EEF1AKMT2, THSD7B, SLC38A4, TMEM40, KCTD8, PCDH7, ZNG1A, ZBED4, RAB29, ZBTB8B, CRIM1, MATN2, DPPA5, C2CD4A, MECP2,
ZC3H11A, MRPS10, UBE2D1, GNG12, ZNG1C, ZNG1E, MAPKAPK3, GPANK1, ZNG1F, SLC16A7, CSGALNACT1, CTTNBP2NL, ADM2, FUCA2, RFK, MCMDC2, UHMK1, ZC2HC1A, SHOC2, ZNF532, SYT16, KRT27, KIF6, SHROOM3, MPHOSPH8,
HSPH1, ARNT2, PHAX, ZNG1B, COL5A2, ACSL4, RAPGEF5, ANGPTL5, FUS, DMTF1, FCRL1, FRMD7, ZNF117, PLK2, TIGAR, NUDT12, GTF3C3, PTPDC1, PAX3, LOC401052, RSKR, EIF4E, SLC25A15, IKZF3, ALG10B,
KCTD12, CLDN22, CEP85L, RCOR3, ZNF24, ZNF850, MTTP, PUDP, FBXO30, DAPP1, ARHGEF35, SLC16A1, TMCO1, BEND6, PRKACB, TMEM266, ALG10, RCAN3, KERA, OTULINL, CCER1, TFPI2, GRIA1, NXF2, WDTC1,
FKBP1A, ANO6, PLAG1, NXF2B, FMR1, RB1CC1, ADSS1, CSRNP2, SLC35D1, TRHDE, PRP4K, CNOT6L, GHSR, EXT2, RLIG1, TMSB4Y, ZFX, C18orf63, RASA1, HHLA2, HAUS2, TMEM67, NPFFR2, CREG2, ATP11A,
G0S2, B3GALT1, FNBP1L, MAOB

Link: http://www.targetscan.org/cgi-bin/targetscan/vert_70/targetscan.cgi?mirg=hsa-miR-522
